Relations of Homo sapiens INAVA in curated interaction databases, through Pathway Commons

INAVA interacts with ACACB (BioGRID) [PMID 33961781]; ACTR10 (IntAct/BioGRID) [PMID 28514442, 33961781]; ACTR1A (IntAct/BioGRID) [PMID 28514442]; ARHGEF7 (IntAct/BioGRID) [PMID 28514442, 33961781]; ATAD3A (IntAct/BioGRID) [PMID 29420262]; BTRC (IntAct/BioGRID) [PMID 29420262]; CALCOCO2 (IntAct/BioGRID) [PMID 28514442, 33961781]; CALR (IntAct/BioGRID) [PMID 29420262]; CDH1 (BioGRID) [PMID 25468996]; CEP170 (IntAct/BioGRID) [PMID 28514442, 29420262, 33961781]; CRTAP (IntAct/BioGRID) [PMID 28514442, 33961781]; CUL1 (IntAct/BioGRID) [PMID 29420262]; CYTH1 (IntAct/BioGRID) [PMID 28514442, 29420262, 30355448, 33961781]; CYTH2 (IntAct/BioGRID) [PMID 28514442, 29420262, 30355448, 33961781]; CYTH3 (IntAct/BioGRID) [PMID 28514442, 29420262, 30355448, 33961781]; DCAF8 (IntAct/BioGRID) [PMID 28514442, 33961781]; DCTN1 (IntAct/BioGRID) [PMID 28514442, 33961781]; DCTN2 (IntAct/BioGRID) [PMID 28514442]; DCTN3 (IntAct/BioGRID) [PMID 28514442]; DCTN5 (IntAct/BioGRID) [PMID 28514442, 33961781]; DCTN6 (IntAct/BioGRID) [PMID 28514442, 33961781]; FBP1 (BioGRID) [PMID 32041737]; FBXW11 (IntAct/BioGRID) [PMID 29420262]; FMR1 (IntAct/BioGRID) [PMID 29420262]; FXR1 (IntAct/BioGRID) [PMID 29420262].
INAVA interacts with FXR2 (IntAct/BioGRID) [PMID 29420262]; GIT1 (BioGRID) [PMID 33961781]; GRN (IntAct/BioGRID) [PMID 28514442]; HLTF (BioGRID) [PMID 35831314]; HNRNPH1 (BioGRID) [PMID 26760575]; IQGAP3 (BioGRID) [PMID 33961781]; MISP (BioGRID) [PMID 33961781]; NEDD8 (IntAct/BioGRID) [PMID 29420262]; NME7 (BioGRID) [PMID 33961781]; P3H1 (IntAct/BioGRID) [PMID 28514442, 33961781]; PCBP1 (BioGRID) [PMID 27684187]; PPP2R3B (IntAct/BioGRID) [PMID 28514442, 33961781]; PRICKLE3 (BioGRID) [PMID 33961781]; PRPS2 (BioGRID) [PMID 33961781]; PSME1 (BioGRID) [PMID 33961781]; PYCR3 (BioGRID) [PMID 33961781]; RBX1 (IntAct/BioGRID) [PMID 29420262]; RPL10 (IntAct/BioGRID) [PMID 29420262]; RPL18 (IntAct/BioGRID) [PMID 29420262]; RPL28 (IntAct/BioGRID) [PMID 29420262]; RPL3L (IntAct/BioGRID) [PMID 29420262]; RPL6 (IntAct/BioGRID) [PMID 29420262]; RPS11 (IntAct/BioGRID) [PMID 29420262]; RPS6 (IntAct/BioGRID) [PMID 29420262]; RPS8 (IntAct/BioGRID) [PMID 29420262].
INAVA interacts with SAV1 (BioGRID) [PMID 33961781]; SBF1 (BioGRID) [PMID 33961781]; SFN (IntAct) [PMID 15778465]; SGF29 (IntAct/BioGRID) [PMID 28514442, 29420262, 33961781]; SKP1 (IntAct/BioGRID) [PMID 29420262]; SMARCA1 (IntAct/BioGRID) [PMID 28514442]; TAX1BP3 (IntAct/BioGRID) [PMID 28514442, 33961781]; TNKS (IntAct/BioGRID) [PMID 29420262]; TRIM27 (IntAct/BioGRID) [PMID 28514442, 33961781]; TUBA1A (BioGRID) [PMID 33961781]; TUBGCP6 (BioGRID) [PMID 33961781]; VAC14 (BioGRID) [PMID 33961781]; VANGL1 (BioGRID) [PMID 33961781]; WDR6 (BioGRID) [PMID 33961781]; ZNRD2 (BioGRID) [PMID 33961781]; ZRANB1 (BioGRID) [PMID 35944360].